# transcription corepressor activity (GO:0003714)

Organism: Caenorhabditis elegans
Source: WormEnrichr library GO Molecular Function 2018
Set type: genes annotated to a Gene Ontology molecular function

Genes (28):
hlh-27, hda-3, pro-2, hira-1, hlh-25, spr-1, dro-1, pos-1, hda-4, drap-1, lin-40, F10E7.11, unc-130, lin-22, unc-37, sin-3, pag-3, rcor-1, csn-2, egl-27, T07F8.4, sma-9, hda-2, uri-1, ekl-4,
K04C2.2, hda-1, fog-3
